Gene set: hsa-miR-4450
Species: Homo sapiens
Database: Harmonizome dataset TargetScan Predicted Conserved microRNA Targets
Link: http://www.targetscan.org/cgi-bin/targetscan/vert_70/targetscan.cgi?mirg=hsa-miR-4450
Set type: microRNA
Association: target gene-microRNA associations predicted using conserved miRNA seed sequences
Measurement: association by computational motif search

Genes (69):
- LRFN1 (leucine rich repeat and fibronectin type III domain containing 1)
- APPBP2 (amyloid beta precursor protein binding protein 2)
- AP3M1 (adaptor related protein complex 3 subunit mu 1)
- MB21D2 (Mab-21 domain containing 2)
- ARL3 (ARF like GTPase 3)
- GIT1 (GIT ArfGAP 1)
- ST3GAL2 (ST3 beta-galactoside alpha-2,3-sialyltransferase 2)
- ANAPC15 (anaphase promoting complex subunit 15)
- SLC39A13 (solute carrier family 39 member 13)
- CTBP2 (C-terminal binding protein 2)
- EHD3 (EH domain containing 3)
- ELAVL3 (ELAV like RNA binding protein 3)
- PHACTR2 (phosphatase and actin regulator 2)
- CACNA2D2 (calcium voltage-gated channel auxiliary subunit alpha2delta 2)
- RIMKLB (ribosomal modification protein rimK like family member B)
- DUSP3 (dual specificity phosphatase 3)
- SYN1 (synapsin I)
- CABP5 (calcium binding protein 5)
- ZC3H12D (zinc finger CCCH-type containing 12D)
- CD37 (CD37 molecule)
- EFNB1 (ephrin B1)
- PORCN (porcupine O-acyltransferase)
- SINHCAF (SIN3-HDAC complex associated factor)
- LIN52 (lin-52 DREAM MuvB core complex component)
- CLIP3 (CAP-Gly domain containing linker protein 3)
- GPR180 (G protein-coupled receptor 180)
- MMAA (metabolism of cobalamin associated A)
- C1orf21 (chromosome 1 open reading frame 21)
- DPF2 (double PHD fingers 2)
- DDR1 (discoidin domain receptor tyrosine kinase 1)
- ORMDL2 (ORMDL sphingolipid biosynthesis regulator 2)
- SHC1 (SHC adaptor protein 1)
- TPRG1 (tumor protein p63 regulated 1)
- SAMD4B (sterile alpha motif domain containing 4B)
- NIT1 (nitrilase 1)
- RHBDL3 (rhomboid like 3)
- HEXIM1 (HEXIM P-TEFb complex subunit 1)
- RBBP4 (RB binding protein 4, chromatin remodeling factor)
- SRPRB (SRP receptor subunit beta)
- TNFAIP8L2-SCNM1 (TNFAIP8L2-SCNM1 readthrough)
- SCNM1 (sodium channel modifier 1)
- HOXA3 (homeobox A3)
- KLF12 (KLF transcription factor 12)
- EPHA5 (EPH receptor A5)
- NFIX (nuclear factor I X)
- ATXN1L (ataxin 1 like)
- FBXL20 (F-box and leucine rich repeat protein 20)
- PRKAG1 (protein kinase AMP-activated non-catalytic subunit gamma 1)
- LMX1B (LIM homeobox transcription factor 1 beta)
- TMEM95 (transmembrane protein 95)
- RUBCN (rubicon autophagy regulator)
- TTC14 (tetratricopeptide repeat domain 14)
- NIPBL (NIPBL cohesin loading factor)
- FZD3 (frizzled class receptor 3)
- MEF2D (myocyte enhancer factor 2D)
- LANCL1 (LanC like glutathione S-transferase 1)
- CLIP2 (CAP-Gly domain containing linker protein 2)
- KLHL6 (kelch like family member 6)
- OTULINL (OTU deubiquitinase with linear linkage specificity like)
- BTRC (beta-transducin repeat containing E3 ubiquitin protein ligase)
- SLC38A1 (solute carrier family 38 member 1)
- APBA1 (amyloid beta precursor protein binding family A member 1)
- B4GALT5 (beta-1,4-galactosyltransferase 5)
- TMTC3 (transmembrane O-mannosyltransferase targeting cadherins 3)
- TRIM33 (tripartite motif containing 33)
- IGF2BP1 (insulin like growth factor 2 mRNA binding protein 1)
- IKZF2 (IKAROS family zinc finger 2)
- TRIM67 (tripartite motif containing 67)
- PTGIS (prostaglandin I2 synthase)
